Organism: Candida albicans SC5314
Source: Candida Genome Database phenotype annotations

Genes whose perturbation gives this phenotype (2):
- PLD1 (phospholipase D): null, homozygous diploid, classical genetics PMID:12384374
- DOA1 (Doa1p): null, homozygous diploid, classical genetics PMID:17379712

Phenotype: resistance to chemicals: decreased (propranolol)
Parent terms: is a resistance to chemicals: decreased
